Organism: Homo sapiens
Source: Alliance of Genome Resources disease annotations
Evidence codes: IAGP association of genotype and phenotype; IEA electronic annotation

Associated genes (4):
- BCAT2 (branched chain amino acid transaminase 2): implicated via orthology, IEA based on Bcat2 (Mmu)
- BCKDHA (branched chain keto acid dehydrogenase E1 subunit alpha): implicated, IAGP PMID:8037208; IAGP PMID:1943689 | implicated via orthology, IEA based on Bckdha (Dme)
- BCKDHB (branched chain keto acid dehydrogenase E1 subunit beta): implicated, IAGP PMID:2022752
- DBT (dihydrolipoamide branched chain transacylase E2): implicated via orthology, IEA based on Dbct (Dme), dbt (Dre)

Further genes annotated to more specific terms (2):
- DLD (dihydrolipoamide dehydrogenase)
- PPM1K (protein phosphatase, Mg2+/Mn2+ dependent 1K)

Disease: maple syrup urine disease
An organic acidemia that is caused by a deficiency of decarboxylase leading to high concentrations of valine, leucine, isoleucine, and alloisoleucine in the blood, urine, and cerebrospinal fluid and characterized by an odor of maple syrup to the urine, vomiting, hypertonicity, severe mental retardation, seizures, and eventually death unless the condition is treated with dietary measures.
Identifier: DOID:9269
Synonyms: BCKD deficiency; branched chain alpha keto acid dehydrogenase deficiency; Branched Chain Ketoaciduria; Branched-Chain Ketoacidurias; Classical Maple Syrup Urine Disease; Classic Maple Syrup Urine Disease
Parent terms: is a organic acidemia; is a Metabolic Brain Diseases, Inborn; is a amino acid metabolic disorder
Child terms with annotated genes: maple syrup urine disease type IA (1); dihydrolipoamide dehydrogenase deficiency (1); mild variant of maple syrup urine disease (1); maple syrup urine disease type IB (1); maple syrup urine disease type II (1)
